Organism: Homo sapiens
Source: Harmonizome dataset CTD Gene-Chemical Interactions
Set type: chemical
Association: gene-chemical associations by manual literature curation
Measurement: association by literature curation

Genes (36):
ALB, AR, CCL2, CCL3, CCL4, CD34, CRH, CXCR2, HPGD, HSD11B2, IFNG, IGF1, IGHE, IL10, IL13, IL18, IL1B, IL2, IL4, IL5, IL6, KMT2A, MMP9, MPO, MUC16,
NR3C1, NR3C2, PER1, POMC, PPP1R14A, RHOA, TAT, TF, TGFB1, TNF, VEGFA

Set: Prednisolone
A glucocorticoid that is prednisone in which the oxo group at position 11 has been reduced to the corresponding beta-hydroxy group. It is a drug metabolite of prednisone. (Chemical Entities of Biological Interest Ontology, CHEBI_8378)
Link: http://ctdbase.org/detail.go?type=chem&acc=D011239
